Organism: Mus musculus
Source: Gene Ontology annotations
Aspect: biological process
Evidence codes: IEA electronic annotation

Genes annotated directly (1):
- Hspa8 (heat shock protein family A (Hsp70) member 8): involved in, IEA

Further genes annotated to more specific terms (40):
Dnajc15, Dnajc19, Dnlz, Grpel1, Grpel2, Hsp90aa1, Hspa4, Lonp2, Pam16, Pex1, Pex10, Pex12, Pex13, Pex14, Pex16, Pex2, Pex26, Pex39, Pex5, Pex5l, Pex6, Pex7, Romo1, Samm50, Timm17a,
Timm17b, Timm21, Timm23, Timm44, Timm50, Tomm20, Tomm20l, Tomm22, Tomm34, Tomm40, Tomm40l, Tomm7, Tomm70a, Trim37, Usp9x

GO term: protein transmembrane import into intracellular organelle
The directed movement of proteins into an intracellular organelle, across a membrane.
Identifier: GO:0044743
Parent terms: is a protein localization to organelle; is a intracellular protein transmembrane transport; is a establishment of protein localization to organelle
Child terms with annotated genes: protein import into peroxisome matrix (16); protein import into mitochondrial matrix (24)
